Organism: Homo sapiens
Source: TISSUES (Jensen lab), knowledge channel; confidence from 1 to 5
Aspect: BrendaTissueOBO

Genes annotated directly (1):
- OVGP1 (oviductal glycoprotein 1): confidence 4, UniProtKB-RC

Term: oviduct
Either of a pair of slender ducts through which ova pass from the ovaries to the uterus in the female reproductive system of humans and higher mammals.
Identifier: BTO:0000980
Parent terms: is a internal female genital organ
